# tRNA-intron lyase activity

Organism: Drosophila melanogaster
Source: Gene Ontology annotations
Aspect: molecular function
Evidence codes: IBA biological aspect of ancestor; IEA electronic annotation

Catalysis of the reaction: pretRNA = a 3'-half-tRNA molecule with a 5'-OH end + a 5'-half-tRNA molecule with a 2',3'-cyclic phosphate end + an intron with a 2',3'-cyclic phosphate and a 5'-hydroxyl terminus.

Genes annotated directly (2):
- Tsen34 (tRNA splicing endonuclease subunit 34): contributes to, IBA | enables, IEA
- Tsen2 (tRNA splicing endonuclease subunit 2): enables, IEA; IBA

Identifier: GO:0000213
Synonyms: tRNA-intron endonuclease activity; tRNA-intron endoribonuclease activity
Parent terms: is a RNA endonuclease activity; is a tRNA-specific ribonuclease activity; is a phosphorus-oxygen lyase activity
